# GOBP_POSITIVE_REGULATION_OF_PLASMA_MEMBRANE_BOUNDED_CELL_PROJECTION_ASSEMBLY

Organism: Mus musculus
Source: MSigDB 2026.2.Mm, GO biological process

positive regulation of plasma membrane bounded cell projection assembly

Members (145):
- Wasl (WASP like actin nucleation promoting factor)
- Myo3a (myosin IIIA)
- Entr1 (endosome associated trafficking regulator 1)
- Ndel1 (nudE neurodevelopment protein 1 like 1)
- Stk26 (serine/threonine kinase 26)
- Rac1 (Rac family small GTPase 1)
- Ccr7 (C-C motif chemokine receptor 7)
- Hras (Hras proto-oncogene, GTPase)
- Auts2 (autism susceptibility candidate 2)
- Csf2 (colony stimulating factor 2 (granulocyte-macrophage))
- Zmynd10 (zinc finger, MYND domain containing 10)
- Srf (serum response factor)
- Actr3 (ARP3 actin-related protein 3)
- Rbx1 (ring-box 1)
- Cul3 (cullin 3)
- Cfl1 (cofilin 1, non-muscle)
- Nsf (N-ethylmaleimide sensitive fusion protein)
- Ripor2 (RHO family interacting cell polarization regulator 2)
- Kctd17 (potassium channel tetramerisation domain containing 17)
- Eps8l2 (EPS8-like 2)
- Wrap73 (WD repeat containing, antisense to Trp73)
- Cdc42ep4 (CDC42 effector protein 4)
- Cttn (cortactin)
- Tmem216 (transmembrane protein 216)
- Hap1 (huntingtin-associated protein 1)
- Fuz (fuzzy planar cell polarity protein)
- Atmin (ATM interactor)
- Akirin1 (akirin 1)
- Arpc2 (actin related protein 2/3 complex, subunit 2)
- Dynll1 (dynein light chain LC8-type 1)
- Kctd10 (potassium channel tetramerisation domain containing 10)
- P2ry12 (purinergic receptor P2Y, G-protein coupled 12)
- Mark4 (MAP/microtubule affinity regulating kinase 4)
- Eps8l1 (EPS8 signaling adaptor L1)
- Septin9 (septin 9)
- Nrp1 (neuropilin 1)
- Htt (huntingtin)
- Hdac4 (histone deacetylase 4)
- Atp7a (ATPase, copper transporting, alpha polypeptide)
- Fnbp1l (formin binding protein 1-like)
- Ccl21b (C-C motif chemokine ligand 21B (leucine))
- Zmynd8 (zinc finger, MYND-type containing 8)
- Gsk3b (glycogen synthase kinase 3 beta)
- Dpysl3 (dihydropyrimidinase-like 3)
- Gpm6a (glycoprotein m6a)
- Mapk8 (mitogen-activated protein kinase 8)
- Rab11a (RAB11A, member RAS oncogene family)
- Twf2 (twinfilin actin binding protein 2)
- Rapgef2 (Rap guanine nucleotide exchange factor (GEF) 2)
- Plek2 (pleckstrin 2)
- Cep120 (centrosomal protein 120)
- Cdc42ep3 (CDC42 effector protein 3)
- Nlgn1 (neuroligin 1)
- Myo3b (myosin IIIB)
- Dock11 (dedicator of cytokinesis 11)
- Neurl1a (neuralized E3 ubiquitin protein ligase 1A)
- Ppp1r35 (protein phosphatase 1, regulatory subunit 35)
- Avil (advillin)
- Mien1 (migration and invasion enhancer 1)
- Rhoq (ras homolog family member Q)
- Fam98a (family with sequence similarity 98, member A)
- Cdc42 (cell division cycle 42)
- Eps8 (EGFR pathway substrate 8)
- Rhoa (ras homolog family member A)
- Gm14137 (predicted gene 14137)
- Agrn (agrin)
- Anln (anillin, actin binding protein)
- Cpap (centrosome assembly and centriole elongation protein)
- Def8 (differentially expressed in FDCP 8)
- Cobl (cordon-bleu WH2 repeat)
- Rabl3 (RAB, member RAS oncogene family-like 3)
- Tmem67 (transmembrane protein 67)
- Apc (APC, WNT signaling pathway regulator)
- Plekhm1 (pleckstrin homology and RUN domain containing M1)
- Mapk9 (mitogen-activated protein kinase 9)
- F2rl1 (F2R like trypsin receptor 1)
- Eps8l3 (EPS8-like 3)
- Ttbk2 (tau tubulin kinase 2)
- Tapt1 (transmembrane anterior posterior transformation 1)
- Hsp90aa1 (heat shock protein 90, alpha (cytosolic), class A member 1)
- Nckap1 (NCK-associated protein 1)
- Ift20 (intraflagellar transport 20)
- Ccl21a (C-C motif chemokine ligand 21 (serine))
- Akt1 (Akt serine/threonine kinase 1)
- Plce1 (phospholipase C, epsilon 1)
- Cdc42ep2 (CDC42 effector protein 2)
- Prkcq (protein kinase C, theta)
- Ift88 (intraflagellar transport 88)
- Wasf2 (WASP family, member 2)
- Tenm2 (teneurin transmembrane protein 2)
- Ccl19 (C-C motif chemokine ligand 19)
- Frmd7 (FERM domain containing 7)
- Kit (Kit proto-oncogene receptor tyrosine kinase)
- Lcp1 (lymphocyte cytosolic protein 1)
- Tgfb3 (transforming growth factor, beta 3)
- Rac2 (Rac family small GTPase 2)
- Arhgef5 (Rho guanine nucleotide exchange factor 5)
- Crocc (ciliary rootlet coiled-coil, rootletin)
- Abi2 (abl interactor 2)
- Mns1 (meiosis-specific nuclear structural protein 1)
- Wnt1 (WNT family member 1)
- Arap1 (ArfGAP with RhoGAP domain, ankyrin repeat and PH domain 1)
- Rala (Ras like proto-oncogene A)
- Ccdc88a (coiled coil domain containing 88A)
- Rp1 (retinitis pigmentosa 1 (human))
- Mtor (mechanistic target of rapamycin kinase)
- Dnm3 (dynamin 3)
- Pqbp1 (polyglutamine binding protein 1)
- Fmr1 (fragile X messenger ribonucleoprotein 1)
- P2rx7 (purinergic receptor P2X, ligand-gated ion channel, 7)
- Rapgef6 (Rap guanine nucleotide exchange factor (GEF) 6)
- Brk1 (BRICK1, SCAR/WAVE actin-nucleating complex subunit)
- Clrn1 (clarin 1)
- Src (src proto-oncogene, non-receptor tyrosine kinase)
- Dzip1 (DAZ interacting protein 1)
- Cep135 (centrosomal protein 135)
- Cdc42ep1 (CDC42 effector protein 1)
- Actr2 (actin related protein 2)
- Il5 (interleukin 5)
- Aqp1 (aquaporin 1)
- Carmil2 (capping protein regulator and myosin 1 linker 2)
- Lpar1 (lysophosphatidic acid receptor 1)
- Plppr5 (phospholipid phosphatase related 5)
- Asap1 (ArfGAP with SH3 domain, ankyrin repeat and PH domain1)
- Rap2a (RAS related protein 2a)
- Mstn (myostatin)
- Wdr44 (WD repeat domain 44)
- Palld (palladin, cytoskeletal associated protein)
- Pfn1 (profilin 1)
- Dnm2 (dynamin 2)
- Tnf (tumor necrosis factor)
- Palm (paralemmin)
- Rab11fip3 (RAB11 family interacting protein 3 (class II))
- Saxo1 (stabilizer of axonemal microtubules 1)
- Tnik (TRAF2 and NCK interacting kinase)
- Cdc42ep5 (CDC42 effector protein 5)
- Msn (moesin)
- Tgfbr1 (transforming growth factor, beta receptor I)
- Pik3r1 (phosphoinositide-3-kinase regulatory subunit 1)
- Ccp110 (centriolar coiled coil protein 110)
- Espn (espin)
- Cyfip1 (cytoplasmic FMR1 interacting protein 1)
- Bbs4 (Bardet-Biedl syndrome 4)
- Fscn1 (fascin actin-bundling protein 1)
- Arhgap35 (Rho GTPase activating protein 35)

Exact source: GO:0120034
